# extracellular matrix binding (GO:0050840)

Organism: Homo sapiens
Source: miEAA, GO Annotations indirect mature

microRNAs (333):
hsa-let-7a-5p, hsa-let-7b-5p, hsa-let-7c-5p, hsa-miR-1-3p, hsa-miR-1-5p, hsa-miR-101-3p, hsa-miR-101-5p, hsa-miR-106a-5p, hsa-miR-106b-5p, hsa-miR-107, hsa-miR-10a-5p, hsa-miR-1205, hsa-miR-1226-5p, hsa-miR-1236-5p, hsa-miR-124-3p, hsa-miR-1252-3p, hsa-miR-125a-3p, hsa-miR-125a-5p, hsa-miR-126-3p, hsa-miR-126-5p, hsa-miR-1260b, hsa-miR-1264, hsa-miR-127-5p, hsa-miR-1273h-5p, hsa-miR-1277-5p,
hsa-miR-1293, hsa-miR-1299, hsa-miR-1306-5p, hsa-miR-130a-3p, hsa-miR-130b-3p, hsa-miR-133a-3p, hsa-miR-134-5p, hsa-miR-140-5p, hsa-miR-141-5p, hsa-miR-142-3p, hsa-miR-142-5p, hsa-miR-145-5p, hsa-miR-146a-5p, hsa-miR-147a, hsa-miR-149-3p, hsa-miR-150-5p, hsa-miR-15a-5p, hsa-miR-15b-5p, hsa-miR-16-1-3p, hsa-miR-16-5p, hsa-miR-17-3p, hsa-miR-17-5p, hsa-miR-181a-5p, hsa-miR-181b-5p, hsa-miR-185-5p,
hsa-miR-186-5p, hsa-miR-188-3p, hsa-miR-1909-3p, hsa-miR-192-5p, hsa-miR-195-5p, hsa-miR-196a-5p, hsa-miR-197-3p, hsa-miR-199a-3p, hsa-miR-199a-5p, hsa-miR-19a-3p, hsa-miR-19b-3p, hsa-miR-200b-3p, hsa-miR-200c-3p, hsa-miR-203a-3p, hsa-miR-204-5p, hsa-miR-205-3p, hsa-miR-205-5p, hsa-miR-206, hsa-miR-20a-5p, hsa-miR-20b-5p, hsa-miR-21-5p, hsa-miR-211-5p, hsa-miR-2113, hsa-miR-2114-5p, hsa-miR-215-5p,
hsa-miR-218-5p, hsa-miR-24-3p, hsa-miR-2681-3p, hsa-miR-26b-5p, hsa-miR-27b-5p, hsa-miR-296-5p, hsa-miR-297, hsa-miR-299-3p, hsa-miR-299-5p, hsa-miR-29a-3p, hsa-miR-29a-5p, hsa-miR-29b-3p, hsa-miR-29c-3p, hsa-miR-301a-3p, hsa-miR-301b-3p, hsa-miR-302d-3p, hsa-miR-30a-5p, hsa-miR-30b-3p, hsa-miR-30c-1-3p, hsa-miR-30c-2-3p, hsa-miR-30c-5p, hsa-miR-3118, hsa-miR-3121-5p, hsa-miR-3122, hsa-miR-3124-3p,
hsa-miR-3126-5p, hsa-miR-3136-5p, hsa-miR-3148, hsa-miR-3149, hsa-miR-3156-3p, hsa-miR-3156-5p, hsa-miR-3160-3p, hsa-miR-3163, hsa-miR-32-3p, hsa-miR-32-5p, hsa-miR-320a-3p, hsa-miR-329-3p, hsa-miR-330-3p, hsa-miR-335-5p, hsa-miR-338-3p, hsa-miR-34a-5p, hsa-miR-34b-3p, hsa-miR-34c-5p, hsa-miR-361-3p, hsa-miR-361-5p, hsa-miR-3619-3p, hsa-miR-362-3p, hsa-miR-363-5p, hsa-miR-3646, hsa-miR-3662,
hsa-miR-3666, hsa-miR-3688-3p, hsa-miR-3689a-3p, hsa-miR-3689a-5p, hsa-miR-3689b-3p, hsa-miR-3689b-5p, hsa-miR-3689c, hsa-miR-3689e, hsa-miR-3689f, hsa-miR-369-3p, hsa-miR-372-3p, hsa-miR-373-3p, hsa-miR-374a-5p, hsa-miR-374b-3p, hsa-miR-374b-5p, hsa-miR-378a-3p, hsa-miR-383-3p, hsa-miR-383-5p, hsa-miR-3913-5p, hsa-miR-3924, hsa-miR-3941, hsa-miR-410-3p, hsa-miR-423-3p, hsa-miR-424-5p, hsa-miR-4262,
hsa-miR-4263, hsa-miR-4284, hsa-miR-429, hsa-miR-4295, hsa-miR-4300, hsa-miR-432-5p, hsa-miR-433-3p, hsa-miR-433-5p, hsa-miR-4418, hsa-miR-4436b-5p, hsa-miR-4439, hsa-miR-4446-5p, hsa-miR-4477a, hsa-miR-4483, hsa-miR-4497, hsa-miR-449a, hsa-miR-449b-5p, hsa-miR-450a-1-3p, hsa-miR-4510, hsa-miR-4513, hsa-miR-451b, hsa-miR-4524a-5p, hsa-miR-4524b-5p, hsa-miR-4537, hsa-miR-454-3p,
hsa-miR-4650-5p, hsa-miR-4679, hsa-miR-4693-3p, hsa-miR-4710, hsa-miR-4719, hsa-miR-4728-5p, hsa-miR-4735-5p, hsa-miR-4755-5p, hsa-miR-4761-5p, hsa-miR-4765, hsa-miR-4775, hsa-miR-4789-5p, hsa-miR-486-3p, hsa-miR-495-3p, hsa-miR-497-3p, hsa-miR-497-5p, hsa-miR-5000-5p, hsa-miR-5002-3p, hsa-miR-5006-3p, hsa-miR-500b-3p, hsa-miR-5010-3p, hsa-miR-503-5p, hsa-miR-504-5p, hsa-miR-509-3-5p, hsa-miR-509-5p,
hsa-miR-5193, hsa-miR-519a-3p, hsa-miR-519b-3p, hsa-miR-519c-3p, hsa-miR-519d-3p, hsa-miR-520d-5p, hsa-miR-520g-3p, hsa-miR-520h, hsa-miR-524-5p, hsa-miR-526b-3p, hsa-miR-544a, hsa-miR-548aa, hsa-miR-548ac, hsa-miR-548ae-3p, hsa-miR-548ah-3p, hsa-miR-548aj-3p, hsa-miR-548am-3p, hsa-miR-548ap-3p, hsa-miR-548aq-3p, hsa-miR-548at-5p, hsa-miR-548az-5p, hsa-miR-548bb-3p, hsa-miR-548c-3p, hsa-miR-548d-3p, hsa-miR-548e-5p,
hsa-miR-548h-3p, hsa-miR-548j-3p, hsa-miR-548n, hsa-miR-548t-3p, hsa-miR-548t-5p, hsa-miR-548x-3p, hsa-miR-548z, hsa-miR-5582-3p, hsa-miR-5584-3p, hsa-miR-5588-3p, hsa-miR-5590-3p, hsa-miR-5591-5p, hsa-miR-567, hsa-miR-568, hsa-miR-5682, hsa-miR-5688, hsa-miR-5692a, hsa-miR-5692b, hsa-miR-5692c, hsa-miR-5693, hsa-miR-5694, hsa-miR-5696, hsa-miR-576-5p, hsa-miR-577, hsa-miR-579-3p,
hsa-miR-591, hsa-miR-598-5p, hsa-miR-603, hsa-miR-6089, hsa-miR-6090, hsa-miR-6124, hsa-miR-6127, hsa-miR-6128, hsa-miR-6129, hsa-miR-6130, hsa-miR-6132, hsa-miR-6133, hsa-miR-623, hsa-miR-624-3p, hsa-miR-646, hsa-miR-6507-3p, hsa-miR-6509-3p, hsa-miR-6513-5p, hsa-miR-660-3p, hsa-miR-664b-3p, hsa-miR-670-5p, hsa-miR-6722-3p, hsa-miR-6726-5p, hsa-miR-6730-3p, hsa-miR-6734-5p,
hsa-miR-6735-3p, hsa-miR-6736-3p, hsa-miR-6745, hsa-miR-6748-5p, hsa-miR-675-3p, hsa-miR-6750-5p, hsa-miR-6756-5p, hsa-miR-6759-5p, hsa-miR-6766-5p, hsa-miR-6769a-5p, hsa-miR-6769b-5p, hsa-miR-6779-5p, hsa-miR-6780a-5p, hsa-miR-6785-5p, hsa-miR-6788-5p, hsa-miR-6793-3p, hsa-miR-6793-5p, hsa-miR-6799-5p, hsa-miR-6807-5p, hsa-miR-6811-3p, hsa-miR-6822-5p, hsa-miR-6827-5p, hsa-miR-6830-3p, hsa-miR-6832-3p, hsa-miR-6834-5p,
hsa-miR-6836-5p, hsa-miR-6838-5p, hsa-miR-6855-3p, hsa-miR-6857-3p, hsa-miR-6870-3p, hsa-miR-6871-3p, hsa-miR-6873-5p, hsa-miR-6875-3p, hsa-miR-6875-5p, hsa-miR-6883-5p, hsa-miR-7-1-3p, hsa-miR-7-2-3p, hsa-miR-7106-5p, hsa-miR-718, hsa-miR-758-3p, hsa-miR-767-5p, hsa-miR-7855-5p, hsa-miR-7977, hsa-miR-8055, hsa-miR-8077, hsa-miR-8485, hsa-miR-875-3p, hsa-miR-887-5p, hsa-miR-888-3p, hsa-miR-9-5p,
hsa-miR-920, hsa-miR-92b-3p, hsa-miR-93-5p, hsa-miR-942-3p, hsa-miR-95-5p, hsa-miR-96-3p, hsa-miR-98-5p, hsa-miR-99a-5p
